Set: LINC01774
Species: Homo sapiens
Database: Enrichr library lncHUB lncRNA Co-Expression
Set type: genes whose expression correlates most with the named gene across public RNA-seq samples
Resource: https://amp.pharm.mssm.edu/lnchub/

Genes (100):
- GSTA4 (glutathione S-transferase alpha 4)
- SUN5 (Sad1 and UNC84 domain containing 5)
- ELMOD3 (ELMO domain containing 3)
- TPD52L3 (TPD52 like 3)
- RNF103 (ring finger protein 103)
- FAM236C (family with sequence similarity 236 member C)
- CCDC42 (coiled-coil domain containing 42)
- IQCF3 (IQ motif containing F3)
- GK2 (glycerol kinase 2)
- DCAF8 (DDB1 and CUL4 associated factor 8)
- TEX44 (testis expressed 44)
- PRM3 (protamine 3)
- ACSBG2 (acyl-CoA synthetase bubblegum family member 2)
- CMTM2 (CKLF like MARVEL transmembrane domain containing 2)
- OR8H2 (olfactory receptor family 8 subfamily H member 2)
- AKR1B1 (aldo-keto reductase family 1 member B)
- ABCB1 (ATP binding cassette subfamily B member 1)
- CYP11A1 (cytochrome P450 family 11 subfamily A member 1)
- ACTL9 (actin like 9)
- HSD3B2 (hydroxy-delta-5-steroid dehydrogenase, 3 beta- and steroid delta-isomerase 2)
- CCDC70 (coiled-coil domain containing 70)
- TEX51 (testis expressed 51)
- ODF1 (outer dense fiber of sperm tails 1)
- PRM2 (protamine 2)
- H1-7 (H1.7 linker histone)
- MGARP (mitochondria localized glutamic acid rich protein)
- DNAJB8 (DnaJ heat shock protein family (Hsp40) member B8)
- AGRP (agouti related neuropeptide)
- GARIN3 (golgi associated RAB2 interactor family member 3)
- HOXA5 (homeobox A5)
- CIMIP2B (ciliary microtubule inner protein 2B)
- SLITRK4 (SLIT and NTRK like family member 4)
- ANKRD7 (ankyrin repeat domain 7)
- UBE2Q1 (ubiquitin conjugating enzyme E2 Q1)
- C20orf173 (chromosome 20 open reading frame 173)
- TM7SF2 (transmembrane 7 superfamily member 2)
- KIF2B (kinesin family member 2B)
- NAALAD2 (N-acetylated alpha-linked acidic dipeptidase 2)
- POM121L12 (POM121 transmembrane nucleoporin like 12)
- C16orf82 (chromosome 16 open reading frame 82)
- C16orf78 (chromosome 16 open reading frame 78)
- C5orf47 (chromosome 5 open reading frame 47)
- NLK (nemo like kinase)
- PDHA2 (pyruvate dehydrogenase E1 subunit alpha 2)
- ACTRT2 (actin related protein T2)
- SCP2D1 (SCP2 sterol binding domain containing 1)
- CYLC2 (cylicin 2)
- ZPBP (zona pellucida binding protein)
- ERV3-1 (endogenous retrovirus group 3 member 1, envelope)
- PBXIP1 (PBX homeobox interacting protein 1)
- PEG3 (paternally expressed 3)
- CYP11B1 (cytochrome P450 family 11 subfamily B member 1)
- HMGB4 (high mobility group box 4)
- PHF7 (PHD finger protein 7)
- PAPSS2 (3'-phosphoadenosine 5'-phosphosulfate synthase 2)
- ESR2 (estrogen receptor 2)
- CPEB4 (cytoplasmic polyadenylation element binding protein 4)
- AKAP7 (A-kinase anchoring protein 7)
- CCDC116 (coiled-coil domain containing 116)
- SSMEM1 (serine rich single-pass membrane protein 1)
- BCO2 (beta-carotene oxygenase 2)
- UBQLN3 (ubiquilin 3)
- LELP1 (late cornified envelope like proline rich 1)
- PRKACG (protein kinase cAMP-activated catalytic subunit gamma)
- PRM1 (protamine 1)
- PPP3R2 (protein phosphatase 3 regulatory subunit B, beta)
- RORA (RAR related orphan receptor A)
- FAM24A (family with sequence similarity 24 member A)
- IQCF2 (IQ motif containing F2)
- TEX38 (testis expressed 38)
- ST3GAL5 (ST3 beta-galactoside alpha-2,3-sialyltransferase 5)
- PGK2 (phosphoglycerate kinase 2)
- C10orf62 (chromosome 10 open reading frame 62)
- ACTL7A (actin like 7A)
- ADAM30 (ADAM metallopeptidase domain 30)
- CIMIP4 (ciliary microtubule inner protein 4)
- TSSK1B (testis specific serine kinase 1B)
- PRR30 (proline rich 30)
- TBX3 (T-box transcription factor 3)
- TNP2 (transition protein 2)
- RDX (radixin)
- SPATA3 (spermatogenesis associated 3)
- IRGC (immunity related GTPase cinema)
- SDHC (succinate dehydrogenase complex subunit C)
- NR5A1 (nuclear receptor subfamily 5 group A member 1)
- BPIFA3 (BPI fold containing family A member 3)
- SPPL2C (signal peptide peptidase like 2C)
- SPEM1 (spermatid maturation 1)
- RAET1G (retinoic acid early transcript 1G)
- ZNF117 (zinc finger protein 117)
- CYP21A2 (cytochrome P450 family 21 subfamily A member 2)
- NR0B1 (nuclear receptor subfamily 0 group B member 1)
- FADS6 (fatty acid desaturase 6)
- P3R3URF (PIK3R3 upstream open reading frame)
- ZNRF4 (zinc and ring finger 4)
- ACTL7B (actin like 7B)
- BOD1L2 (biorientation of chromosomes in cell division 1 like 2)
- MERTK (MER proto-oncogene, tyrosine kinase)
- CETN1 (centrin 1)
- CCT8L2 (chaperonin containing TCP1 subunit 8 like 2)
